Compound: ALITRETINOIN
Species: Homo sapiens
Database: DGIdb

Targets (17):
- CCR2 (C-C motif chemokine receptor 2): NCI
- CD34 (CD34 molecule): NCI
- CETP (cholesteryl ester transfer protein): NCI
- CGA (glycoprotein hormones, alpha polypeptide): NCI
- EHMT2 (euchromatic histone lysine methyltransferase 2): DTC
- ERBB2 (erb-b2 receptor tyrosine kinase 2): NCI
- P2RY2 (purinergic receptor P2Y2): NCI
- RARA (retinoic acid receptor alpha): agonist; ChEMBL, DTC, GuideToPharmacology, TEND
- RARB (retinoic acid receptor beta): agonist; ChEMBL, GuideToPharmacology, TEND, TTD
- RARG (retinoic acid receptor gamma): agonist; ChEMBL, GuideToPharmacology, TEND, TTD
- RXRA (retinoid X receptor alpha): agonist; ChEMBL, DTC, GuideToPharmacology, TEND, TTD
- RXRB (retinoid X receptor beta): agonist; ChEMBL, TEND, TTD
- RXRG (retinoid X receptor gamma): agonist; ChEMBL, GuideToPharmacology, TEND, TTD
- SERPINE1 (serpin family E member 1): NCI
- SFTPA1 (surfactant protein A1): NCI
- VDR (vitamin D receptor): DTC, NCI
- VKORC1 (vitamin K epoxide reductase complex subunit 1): inhibitor; GuideToPharmacology
